# PI3K Cascade

Organism: Homo sapiens
Source: Harmonizome dataset Reactome Pathways 2014
Set type: pathway

A series of reactions within the signal-receiving cell, mediated by the intracellular phosphatidylinositol 3-kinase (PI3K). Many cell surface receptor linked signaling pathways signal through PI3K to regulate numerous cellular functions. (Gene Ontology, GO_0014065)

Genes (68):
PRKAG2, MLST8, PIK3R2, EIF4G1, TSC1, FGF16, FGF20, PDE3B, PRKAG3, FGF3, RHEB, EIF4E, KLB, THEM4, FGF1, FGF18, GAB1, KL, PIK3CB, FGFR1, CAB39, FGF6, PDPK1, STK11, FGF7,
PRKAB2, IRS2, PIK3R1, EIF4B, FGFR3, EIF4EBP1, RPS6KB1, STRADB, EEF2K, PRKAG1, FGFR4, STRADA, MTOR, PIK3CA, RPS6, AKT2, PPM1A, CAB39L, FGF2, TSC2, FGF23, PRKAA1, FGF10, TRIB3, RPTOR,
FGF9, TLR9, FGFR2, PRKAA2, FGF19, DOK1, PIK3R4, FGF8, IRS1, PRKAB1, FGF17, FGF4, PIK3C3, PTPN11, GRB2, FGF22, FGF5, FRS2

Link: http://www.reactome.org/PathwayBrowser/#/R-HSA-109704
